Solenopsis sp. B0_178: curated Gene Ontology annotations
Source: UniProt-GOA
Evidence codes: ISS sequence or structural similarity

social behavior (biological process, GO:0035176)
- Gp-9 (Pheromone-binding protein Gp-9): involved in, ISS

extracellular region (cellular component, GO:0005576)
- Gp-9: located in, ISS
